# Crush Syndrome

Organism: Homo sapiens
Source: Rat Genome Database disease ontology annotations
Evidence codes: ISO sequence orthology

Severe systemic manifestation of trauma and ischemia involving soft tissues, principally skeletal muscle, due to prolonged severe crushing. It leads to increased permeability of the cell membrane and to the release of potassium, enzymes, and myoglobin from within cells. Ischemic renal dysfunction secondary to hypotension and diminished renal perfusion results in acute tubular necrosis and uremia.

Genes annotated directly (1):
- MB (myoglobin): ISO PMID:12558149

Identifier: DOID:9000921
Synonyms: Crush Syndromes
Parent terms: is a syndrome; is a Traumatic Shock; is a Crush Injuries
